Organism: Homo sapiens
Source: ChEA3 tissue library, hematopoietic
Content: genes co-expressed with the factor in samples of this tissue

Co-expressed genes (300):
MTND4LP31 RPL39P29 CTAGE9 ALG1L3P EEF1DP8 DTWD2 RP11-248E9.7 RP11-304F15.5 OOSP1 MTHFD2P6 NIFKP9 KCNIP3 ZNF543 CCNE1 TDP1 BRME1 ARHGEF16 KLHL8 RP11-109G23.1 RP4-641G12.3 DNAL1 RP11-142L4.2 RP11-1042B17.1 CAVIN4 SRSF12
NHLH1 CLC TENT5B RPL5P7 PIGU RP11-308N19.5 NDUFA9P1 AC069154.4 EPM2A SLC35A4 MRE11P1 MOGAT3 MOBP PDE4C WDR37 DAPL1 KAT2A CHST6 MAS1 AC073065.3 ADAMTS4 CPT1C CA5A TSPAN10 C1orf174
PSMD9 CCDC38 HDHD2 ZNF843 TMEM130 SEC14L6 CAPZA1 KRT18P19 PIGR FITM2 TCF23 RP11-730A19.7 FUT2BP ZNF850 MS4A2 ACOXL GTF2IRD1 CEACAM19 HAMP KCNJ5 NPFFR1 RP11-151H2.3 RP11-286N22.8 DENND2A MAD2L1
RBFOX3 ATCAY TRAFD1 MYO15A OTUD7B SH2D3A RP11-15G8.1 ZNF382 TSLIG3C ATP6V0D2 TACC2 GHR SCN3B FBXO27 ANKRD45 GGT6 SULT2A1 ADAM29 SLC16A7 CFAP74 DOCK5 IDH3A SVOP ZNF674 AS3MT
OTUD6A P2RX5-TAX1BP3 RAET1K ZIM3 SAMD5 TNNT2 FBXW10 SLC16A10 LARS1 FUT2 DACT3 NOTCH4 TEAD3 TYRO3 RP11-382D8.5 MYL10 DRAXIN SCIN RIMS2 SLC51A ODAPH KRT18P39 RPL21P119 WDR31 KCNK3
PIGH MYH7B RPSAP10 SLC28A2 C2orf92 PRR19 GALR1 KRT18P33 GLB1L3 PLPP2 SLC1A6 CYP17A1 DSG3 KRT18P63 CHRNB4 SSTR2 LRRC74BNL KIR3DX1 SLC7A14 FGFR2 RP5-1052I5.2 PRELP HOGA1 SLC35E1 STRA6
NPHP1 FBLIM1 RPL31P15 ASB18 APBA3 C3orf70 AP4S1 BNIP3P28 MOCS3 RNF207 VSTM4 AKR1B10 PLA2G4C ADRA1A BSND HAP1 TLCD2 CYP2B7P IGSF1 DENND5B ZNF483 SLC29A4 LYRM7 PRKN RP13-130D24.1
DNAJB13 RP5-1053E7.3 ACBD7 LRRC74B RFTN2 WTIP RP11-231P20.2 IQANK1 YWHAQP5 PROSER3 STMND1 A1BG KRT18P58 CA6 AKR1D1 FER1L4 SYNPO2L TMPRSS4 PRSS27 CCDC198 RPSAP73 RP1-296G17.3 CBFA2T2 FAM151B ASGR1
RSPH10B ACTR3C BMPR1A SLC19A4P STPG1 KLF2P1 KSR2 ZNF713 RPLP0P2 RP13-198D9.4 RBM22P2 ZBTB8B ZNF527 DNAJC5B ACP7 AC079807.3 AIPL1 AC012454.4 RSPH10B2 SLC47A1 USHBP1 RPL7P41 KCTD19 ZNF716 LRRD1
RP11-339B9.1 MOCOS SLC52A1 TLL2 CYP1A2 MACROD2 PRR27 RP11-382A20.3 RAET1E PCDHB1 AC016712.1 MARVELD3 CFAP221 RPP14 CTRC RP5-1193P9.2 MAST1 MANSC1 IGHVII-62-1 RP11-17E15.1 AC005042.1 AC006499.9 AC007322.5 AC008622.1 AC008641.1
AC011380.1 AC012363.1 AC016734.1 AC018902.1 AC022210.1 AC026449.1 AC055866.1 AC069499.1 AC073130.2 AC091304.1 AC098784.1 AC104581.1 AC105009.1 AC126407.1 AL049872.1 AL138751.1 AL158839.1 AL356135.1 AP001888.1 CR759815.1 CR847794.1 CT476828.15 CT476828.7 CT476828.8 CTD-2031P19.4
GU182354.5 GU182358.3 HCG19P IGHD1-1 IGHD1-14 IGHD1-20 IGHD1-26 IGHD1-7 IGHD1OR15-1A IGHD1OR15-1B IGHD2-21 IGHD4-11 IGHD4-17 IGHD4-23 IGHD4-4 IGHD4OR15-4A IGHD4OR15-4B IGHD5-12 IGHD5-18 IGHD5-24 IGHD5-5 IGHD5OR15-5A IGHD5OR15-5B IGHD6-13 IGHD6-19

Transcription factor: ZSCAN22 (zinc finger and SCAN domain containing 22)
